GOBP_PROTEIN_TRANSMEMBRANE_TRANSPORT
Mus musculus, MSigDB 2026.2.Mm, GO biological process

protein transmembrane transport

Exact source: GO:0071806

Members (73):
- Abca1 (ATP-binding cassette, sub-family A member 1)
- Bcr (BCR activator of RhoGEF and GTPase)
- Bloc1s3 (biogenesis of lysosomal organelles complex-1, subunit 3)
- Bloc1s6 (biogenesis of lysosomal organelles complex-1, subunit 6, pallidin)
- C2cd5 (C2 calcium-dependent domain containing 5)
- Dnajc15 (DnaJ heat shock protein family (Hsp40) member C15)
- Dnajc19 (DnaJ heat shock protein family (Hsp40) member C19)
- Dnlz (DNL-type zinc finger)
- Dtnbp1 (dystrobrevin binding protein 1)
- Exoc4 (exocyst complex component 4)
- Exoc7 (exocyst complex component 7)
- Glp1r (glucagon-like peptide 1 receptor)
- Grpel1 (GrpE-like 1, mitochondrial)
- Grpel2 (GrpE-like 2, mitochondrial)
- Hpse (heparanase)
- Hsp90aa1 (heat shock protein 90, alpha (cytosolic), class A member 1)
- Hspa4 (heat shock protein family A (Hsp70) member 4)
- Hspa5 (heat shock protein family A (Hsp70) member 5)
- Hspa8 (heat shock protein family A (Hsp70) member 8)
- Ift20 (intraflagellar transport 20)
- Lonp2 (lon peptidase 2, peroxisomal)
- Myo5b (myosin VB)
- Pam16 (presequence translocase-asssociated motor 16)
- Pex1 (peroxisomal biogenesis factor 1)
- Pex10 (peroxisomal biogenesis factor 10)
- Pex12 (peroxisomal biogenesis factor 12)
- Pex13 (peroxisomal biogenesis factor 13)
- Pex14 (peroxisomal biogenesis factor 14)
- Pex16 (peroxisomal biogenesis factor 16)
- Pex2 (peroxisomal biogenesis factor 2)
- Pex26 (peroxisomal biogenesis factor 26)
- Pex39 (peroxisomal biogenesis factor 39)
- Pex5 (peroxisomal biogenesis factor 5)
- Pex5l (peroxisomal biogenesis factor 5-like)
- Pex6 (peroxisomal biogenesis factor 6)
- Pex7 (peroxisomal biogenesis factor 7)
- Prf1 (perforin 1 (pore forming protein))
- Rab11a (RAB11A, member RAS oncogene family)
- Romo1 (reactive oxygen species modulator 1)
- Rtn2 (reticulon 2 (Z-band associated protein))
- Samm50 (SAMM50 sorting and assembly machinery component)
- Sec61a1 (SEC61 translocon subunit alpha 1)
- Sec61a2 (SEC61 translocon subunit alpha 2)
- Sec61b (SEC61 translocon subunit beta)
- Sec61g (SEC61 translocon subunit gamma)
- Sec62 (SEC62 homolog, preprotein translocation)
- Sec63 (SEC63 homolog, protein translocation regulator)
- Srp14 (signal recognition particle 14)
- Srp54a (signal recognition particle 54A)
- Srp54c (signal recognition particle 54C)
- Timm17a (translocase of inner mitochondrial membrane 17a)
- Timm17b (translocase of inner mitochondrial membrane 17b)
- Timm21 (translocase of inner mitochondrial membrane 21)
- Timm22 (translocase of inner mitochondrial membrane 22)
- Timm23 (translocase of inner mitochondrial membrane 23)
- Timm44 (translocase of inner mitochondrial membrane 44)
- Timm50 (translocase of inner mitochondrial membrane 50)
- Tmed10 (transmembrane p24 trafficking protein 10)
- Tomm20 (translocase of outer mitochondrial membrane 20)
- Tomm20l (translocase of outer mitochondrial membrane 20-like)
- Tomm22 (translocase of outer mitochondrial membrane 22)
- Tomm34 (translocase of outer mitochondrial membrane 34)
- Tomm40 (translocase of outer mitochondrial membrane 40)
- Tomm40l (translocase of outer mitochondrial membrane 40-like)
- Tomm7 (translocase of outer mitochondrial membrane 7)
- Tomm70a (translocase of outer mitochondrial membrane 70A)
- Tram1 (translocating chain-associating membrane protein 1)
- Tram1l1 (translocation associated membrane protein 1-like 1)
- Tram2 (translocating chain-associating membrane protein 2)
- Trim37 (tripartite motif-containing 37)
- Trip11 (thyroid hormone receptor interactor 11)
- Usp9x (ubiquitin specific peptidase 9, X chromosome)
- Zfand2b (zinc finger, AN1 type domain 2B)
